Organism: Mus musculus (genes given as human orthologs)
Source: Harmonizome dataset ChEA Transcription Factor Binding Site Profiles
Set type: transcription factor binding site profile
Association: gene-transcription factor binding site profile associations from low-throughput or high-throughput transcription factor functional studies
Measurement: association by data aggregation

Genes (824):
AAK1, AAMP, ABCB8, ABCC5, ABCD4, ABCE1, ABCF2, ABHD8, ABLIM2, ABRAXAS2, ACAD8, ACADVL, ACLY, ACP2, ADAM22, ADO, ADPRS, AGAP1, AHCY, AHCYL2, AHDC1, AIMP1, AIRIM, ALG14, ALKBH8,
AMMECR1L, AMT, ANAPC10, ANKRA2, AP2M1, AP2S1, ARHGAP19, ARHGAP44, ARL10, ARL14EP, ARMC6, ARMC8, ARMH3, ARSK, ARV1, ASXL1, ATF4, ATG4C, ATL3, ATP13A2, ATP5F1E, ATP5MC1, ATP5MC2, ATP5PF, ATP5PO,
ATP6V1D, ATP6V1F, ATPAF2, AUP1, AZI2, B3GALNT2, BACE1, BANF1, BANP, BBS9, BCKDK, BCL2L12, BCS1L, BET1, BICD2, BIRC6, BOD1, BRCA1, BRD3, BRIX1, BRME1, BTF3L4, BTRC, BUB3, C12orf43,
C17orf75, C19orf47, C1orf159, C2CD3, C3orf38, C8orf76, CA11, CACYBP, CALCOCO1, CANT1, CAPN15, CASTOR3P, CBLL1, CBR4, CBX1, CC2D1A, CCDC117, CCDC126, CCDC157, CCDC18, CCDC90B, CCPG1, CCT4, CCT7, CDC25A,
CDC26, CDC34, CDCA3, CDCA8, CDIP1, CDIPT, CDK12, CDK19, CDK5, CDK8, CENPN, CENPT, CEP162, CEP164, CEP170, CEP57L1, CEP97, CFL1, CHCHD3, CHCHD4, CHCHD6, CHMP4B, CHORDC1, CIAO2A, CIC,
CIPC, CLCN7, CLDN12, CLDND1, CLEC16A, CLK3, CLP1, CLPP, CLSPN, CMAS, CMC2, CNIH4, CNOT4, CNOT8, CNPY4, CNST, CNTD1, CNTF, COA3, COG8, COMMD5, COMMD9, COPE, COPS4, COPS8,
COQ10A, COX7C, CPAP, CPEB3, CPOX, CREB3, CREBL2, CRTC2, CRYZL1, CSDE1, CSNK2B, CTDP1, CTF1, CTIF, CTNS, CTSB, CTU1, CYB561A3, CYB561D2, CYB5D1, DAD1, DAZAP1, DCAF1, DCAF17, DCUN1D2,
DDX19A, DDX23, DDX31, DDX39A, DDX46, DDX47, DDX49, DENND1A, DERL1, DESI2, DFFA, DGAT1, DHX33, DHX8, DIS3, DMAC1, DNAJB12, DNAJC17, DNAJC18, DNAJC7, DNM1, DNM1L, DNMT1, DPF1, DPM2,
DPYSL5, DRG2, DSTYK, DYM, DYNC1H1, DYNC1I2, DYNC2LI1, EAPP, ECD, EDEM2, EDEM3, EEF1AKMT2, EIF1AD, EIF2B4, EIF2S1, EIF2S2, EIF3G, EIF4A3, EIF4E, ELMOD3, EML6, EMSY, ENKD1, ENY2, ERCC1,
ERI3, ERP44, ESPL1, ETFDH, EWSR1, EXO1, EXOC4, EXOC8, FAM149B1, FAM168A, FAM185A, FAM234B, FAM53C, FAM78A, FANCG, FBF1, FBXO46, FBXO48, FBXW11, FBXW8, FCSK, FEM1A, FGD6, FGFR1, FIRRM,
FNTB, FOXA3, FSD1, FTO, FYCO1, FYTTD1, GAB1, GABPA, GATB, GEMIN6, GFUS, GID4, GIN1, GINS3, GLG1, GMPPA, GMPR2, GOSR1, GOT2, GPANK1, GPD1L, GPR108, GPT2, GSK3A, GSPT1,
GSTZ1, GTF2E1, GTF2H4, GTF2I, GTF3C4, GTF3C6, GTPBP2, GTSE1, H1-5, H2AC11, H2AC15, H2BC11, H2BC15, H2BP2, H4C14, H4C8, HAUS1, HAUS6, HCFC1R1, HDHD5, HEXIM1, HEXIM2, HIF1AN, HIGD2A, HIKESHI,
HIRIP3, HMBOX1, HP1BP3, HSD17B4, HSPA13, HTRA2, IFRD1, IFRD2, IFT20, IFT46, IFT70B, IFT88, IFTAP, IGFLR1, ILK, IMMT, ING1, ING3, INO80E, INPP5B, INPP5F, INTS1, INTS9, INVS, IPO13,
IQGAP3, IRF2BP1, IRF3, ITPR1, ITSN1, JARID2, JOSD2, JRK, JTB, KANSL1, KAT2A, KATNAL1, KBTBD6, KBTBD7, KCTD17, KCTD21, KCTD5, KIF13B, KIF2C, KIF3C, KIF5C, KLHDC4, KLHL28, KMT2B, KPNA3,
KRABD3, KRR1, KSR1, L3MBTL2, LAMTOR2, LCORL, LETM1, LLGL1, LMBRD2, LMNB2, LRWD1, LSM10, LZTR1, M6PR, MACROD1, MAF1, MAP2K5, MAP2K6, MAP3K10, MARS1, MATCAP2, MAU2, MAX, MCM3AP, MDH1,
ME2, MED11, MED24, MED27, MED4, MEI4, MEN1, MEPCE, METTL18, METTL8, MFN2, MFSD11, MIB2, MIMS1, MITF, MMACHC, MOCS1, MORF4L1, MPI, MRPL19, MRPL32, MRPL34, MRPL44, MRPL50, MRPL54,
MRPS22, MRPS25, MRPS33, MTMR6, MTR, MVB12A, MXI1, MYL6B, MYNN, MZF1, NAA38, NAPB, NBR1, NCBP3, NCLN, NDC1, NDRG3, NDUFA3, NDUFB2, NDUFB7, NDUFS6, NDUFS7, NDUFV1, NECAP2, NEDD8,
NEK4, NFKBIB, NFXL1, NIP7, NKIRAS1, NLE1, NME1, NMT1, NOMO1, NOP16, NPL, NPRL2, NR1D1, NR6A1, NSD3, NSL1, NUDCD1, NUDCD3, NUP133, NUP153, NUP54, NUP88, NUTF2, NXPE4, ODR4,
OPA1, ORMDL3, OTUD4, PA2G4, PABPC1, PANK3, PANK4, PAPOLA, PASK, PCBP2, PCGF6, PCM1, PCNP, PDCD10, PDE4DIP, PDE6D, PDIA5, PELI1, PEMT, PEX26, PGM2L1, PHACTR4, PHB1, PHF12, PHF13,
PHF23, PIGC, PIGO, PIGU, PIK3R2, PLAA, PLD3, PLEKHA1, PNKD, POLDIP3, POLQ, POLR1A, POLR1B, POMGNT2, POMT1, POMT2, POP1, PPCDC, PPIP5K2, PPME1, PPP1R12B, PPP1R12C, PPP1R3C, PPP1R7, PPP2R3C,
PPP2R5B, PPP4R3B, PPP6C, PPRC1, PRADC1, PRCC, PRIM1, PRKAB2, PRMT6, PRPF19, PRPF4, PRPF8, PSENEN, PSMA2, PSMB1, PSMB3, PSMD11, PSMG1, PSMG3, PTCD3, PTDSS2, PTPN23, PURG, QTRT2, R3HCC1L,
R3HDM1, RAB1A, RAB1B, RAB29, RAB30, RAB33B, RAB3C, RAB8B, RABL3, RAD1, RAD18, RAD51, RANGAP1, RBBP9, RBL2, RBM38, RBM6, RDH13, RDH14, RETSAT, REXO2, REXO4, RHBDD2, RHBDD3, RIC8B,
RIDA, RNASEH2A, RNASEH2C, RNF10, RNF115, RNF121, RNF185, RNF216, RNF44, RNMT, RO60, RPAIN, RPGRIP1L, RPIA, RPL15, RPL18, RPL23A, RPL26, RPL36, RPL7L1, RPLP2, RPP21, RPS12, RPS18, RPS19BP1,
RPS20, RPS23, RPS26, RPS27A, RPS27L, RPS3, RRP8, RSBN1, RTTN, RUBCN, SAMD12, SAP130, SCRIB, SDCCAG8, SDHAF3, SEC11C, SEC61A1, SEL1L, SERBP1, SERPINI1, SERTAD3, SESN1, SETD1A, SETMAR, SF3A1,
SFXN5, SGSM3, SH3BGRL2, SHARPIN, SHMT2, SHPK, SIRT2, SKP2, SLC12A6, SLC25A19, SLC27A1, SLC31A2, SLC35B2, SLC35B4, SLC38A9, SLC9A1, SLC9A8, SLC9D1, SMARCD1, SMNDC1, SMPD3, SMUG1, SNAPC3, SNAPIN, SNRPA,
SNX16, SNX17, SNX27, SNX3, SPCS2, SPECC1, SPHK2, SRPRB, SRSF1, SRSF2, SSU72, ST3GAL2, STAU1, STK10, STK25, STMN1, STOML2, STRADB, STRN, STX16, STX4, SUCLG1, SUGP1, SUGP2, SUPV3L1,
SWT1, SYT3, TAB1, TACC3, TACO1, TAF6, TAF8, TARBP2, TBC1D7, TBCK, TBPL1, TBX6, TCEA2, TCEANC2, TCOF1, TERF2, TFAP4, TFB2M, TFIP11, THAP11, THAP2, THOC6, THRAP3, THUMPD3, THYN1,
TIAL1, TIMM10, TIMM13, TIMM22, TLE4, TLN1, TMED4, TMED5, TMED9, TMEM102, TMEM11, TMEM115, TMEM129, TMEM138, TMEM147, TMEM161A, TMEM214, TMEM245, TMEM43, TMEM59, TMEM63B, TMEM74, TMOD3, TMTC3, TNFAIP1,
TOMM20, TOR1AIP1, TOR2A, TPGS1, TPR, TRAP1, TRAPPC13, TRAPPC3, TRIM23, TRIM41, TRIP4, TRIR, TRMT1L, TRPC2, TRUB1, TSSC4, TTBK2, TTC13, TUFM, TUT1, TXNDC12, TXNDC15, U2AF1L4, UBAC1, UBE2D1,
UBE2N, UBL3, UBLCP1, UBQLN4, UCHL5, UCKL1, UNK, UQCR10, USP48, USP5, USPL1, UTP15, VEZT, VPS25, VPS50, VPS52, VRK1, VTI1B, WAPL, WASF1, WBP2, WDPCP, WDR70, WDTC1, WNK1,
WRAP73, WRN, WRNIP1, XKR8, XPOT, XRN1, XTBD1, YBEY, YWHAE, YWHAG, ZBTB45, ZBTB7A, ZBTB8A, ZC3H11A, ZCCHC4, ZCCHC7, ZCCHC8, ZCWPW1, ZFC3H1, ZFHX2, ZFP1, ZFP28, ZFP41, ZFP82, ZFP91,
ZFR, ZFYVE1, ZFYVE19, ZFYVE28, ZKSCAN3, ZMAT5, ZNF112, ZNF142, ZNF169, ZNF174, ZNF189, ZNF2, ZNF219, ZNF226, ZNF235, ZNF239, ZNF24, ZNF263, ZNF274, ZNF276, ZNF286A, ZNF32, ZNF354A, ZNF354C, ZNF416,
ZNF436, ZNF444, ZNF445, ZNF496, ZNF551, ZNF566, ZNF606, ZNF646, ZNF668, ZNF691, ZNF692, ZNF729, ZNF768, ZNF770, ZNF780A, ZNF780B, ZNF787, ZNF790, ZNF8, ZNFX1, ZRANB3, ZSCAN20, ZSCAN22, ZW10

Gene set: THAP11-20581084-MESC-MOUSE
Study: PMID:20581084
